# FOXD4L6

Organism: Homo sapiens
Source: miEAA, miRTarBase mature

microRNAs (1):
- hsa-let-7e-5p
